Gene set: RPL18
Species: Homo sapiens
Database: Enrichr library BioPlex 2017
Set type: proteins that physically interact with the named protein or belong to its complex
Resource: http://bioplex.hms.harvard.edu/

Genes (91):
- BRIX1 (biogenesis of ribosomes BRX1)
- BUD13 (BUD13 spliceosome associated protein)
- C1QBP (complement C1q binding protein)
- CEBPZ (CCAAT enhancer binding protein zeta)
- CENPC (centromere protein C)
- CNBP (CCHC-type zinc finger nucleic acid binding protein)
- DCAF1 (DDB1 and CUL4 associated factor 1)
- DDX10 (DEAD-box helicase 10)
- DDX18 (DEAD-box helicase 18)
- DDX24 (DEAD-box helicase 24)
- DDX27 (DEAD-box helicase 27)
- DDX51 (DEAD-box helicase 51)
- DDX52 (DExD-box helicase 52)
- DDX54 (DEAD-box helicase 54)
- DDX56 (DEAD-box helicase 56)
- DHX30 (DExH-box helicase 30)
- DKC1 (dyskerin pseudouridine synthase 1)
- EBNA1BP2 (EBNA1 binding protein 2)
- FCF1 (FCF1 rRNA-processing protein)
- FNTA (farnesyltransferase, CAAX box, subunit alpha)
- FNTB (farnesyltransferase, CAAX box, subunit beta)
- FTSJ3 (FtsJ RNA 2'-O-methyltransferase 3)
- GNL2 (G protein nucleolar 2)
- GNL3 (G protein nucleolar 3)
- GTPBP4 (GTP binding protein 4)
- HERC5 (HECT and RLD domain containing E3 ubiquitin protein ligase 5)
- MECP2 (methyl-CpG binding protein 2)
- MRPL13 (mitochondrial ribosomal protein L13)
- MRPL16 (mitochondrial ribosomal protein L16)
- MRPL17 (mitochondrial ribosomal protein L17)
- MRPL20 (mitochondrial ribosomal protein L20)
- MRPL24 (mitochondrial ribosomal protein L24)
- MRPL27 (mitochondrial ribosomal protein L27)
- MRPL28 (mitochondrial ribosomal protein L28)
- MRPL3 (mitochondrial ribosomal protein L3)
- MRPL32 (mitochondrial ribosomal protein L32)
- MRPL47 (mitochondrial ribosomal protein L47)
- MRPL48 (mitochondrial ribosomal protein L48)
- MRPL51 (mitochondrial ribosomal protein L51)
- MRPS10 (mitochondrial ribosomal protein S10)
- MRPS18C (mitochondrial ribosomal protein S18C)
- MRPS31 (mitochondrial ribosomal protein S31)
- MRPS33 (mitochondrial ribosomal protein S33)
- MRPS35 (mitochondrial ribosomal protein S35)
- MRPS5 (mitochondrial ribosomal protein S5)
- MRPS9 (mitochondrial ribosomal protein S9)
- MYBBP1A (MYB binding protein 1a)
- NAP1L1 (nucleosome assembly protein 1 like 1)
- NAP1L4 (nucleosome assembly protein 1 like 4)
- NLE1 (notchless homolog 1)
- NOC2L (NOC2 like nucleolar associated transcriptional repressor)
- NOC3L (NOC3 like DNA replication regulator)
- NOL8 (nucleolar protein 8)
- NOP2 (NOP2 nucleolar protein)
- NOP56 (NOP56 ribonucleoprotein)
- NSA2 (NSA2 ribosome biogenesis factor)
- NSUN4 (NOP2/Sun RNA methyltransferase 4)
- PAK1IP1 (PAK1 interacting protein 1)
- PDCD11 (programmed cell death 11)
- PPAN-P2RY11 (PPAN-P2RY11 readthrough)
- PUM3 (pumilio RNA binding family member 3)
- RBM19 (RNA binding motif protein 19)
- RBM28 (RNA binding motif protein 28)
- RBM34 (RNA binding motif protein 34)
- REXO4 (RNA exonuclease 4)
- RIOX2 (ribosomal oxygenase 2)
- RMP64 (ribonuclease MRP subunit p64)
- RPF2 (ribosome production factor 2 homolog)
- RPL10A (ribosomal protein L10a)
- RPL18A (ribosomal protein L18a)
- RPL26L1 (ribosomal protein L26 like 1)
- RPL28 (ribosomal protein L28)
- RPL3 (ribosomal protein L3)
- RPL30 (ribosomal protein L30)
- RPL37A (ribosomal protein L37a)
- RPL8 (ribosomal protein L8)
- RRP1 (ribosomal RNA processing 1)
- RRP7A (ribosomal RNA processing 7 homolog A)
- RRP8 (ribosomal RNA processing 8)
- RRS1 (regulator of ribosome synthesis 1)
- SPTY2D1 (SPT2 chromatin protein domain containing 1)
- TTC19 (tetratricopeptide repeat domain 19)
- UBE2O (ubiquitin conjugating enzyme E2 O)
- URB1 (URB1 ribosome biogenesis factor)
- UTP3 (UTP3 small subunit processome component)
- ZC3H10 (zinc finger CCCH-type containing 10)
- ZC3HAV1 (zinc finger CCCH-type containing, antiviral 1)
- ZNF22 (zinc finger protein 22)
- ZNF512 (zinc finger protein 512)
- ZNF644 (zinc finger protein 644)
- ZNF771 (zinc finger protein 771)
